KCNIP3 (potassium voltage-gated channel interacting protein 3)
Homo sapiens, ChEA3 tissue library, osteoblast

Content: genes co-expressed with the factor in samples of this tissue

Co-expressed genes (299):
CPXM1, GYPC, IFITM1, SFRP1, CLIC6, BAX, SAMHD1, AGTRAP, CD82, TMEM205, LMTK3, IFITM3, ETNK2, TRABD2A, BEX3, NR1H3, CASP1, GBGT1, LY6E, DNM1, ABHD8, CYB5A, C1QTNF1, SYNGR1, TMEM132A,
TCF21, CNNM1, CIMAP1B, AKR1B1, SLC22A4, CTD-2576F9.1, ROM1, OTULINL, CLMN, SLC39A1, HLA-B, IFI6, SAA1, CSF3, MED29, TLE1P1, GLUL, PF4V1, IL15RA, SRRM3, CLDN7, PLB1, TLE1, IL32, NFKBIA,
AGPAT2, SLC27A2, IFIH1, MARCHF10, TEX264, SOD2, ACSS1, ELF3, SAA2-SAA4, OAF, CEBPB, HEXD, KCNJ8, CEBPD, HSD17B1, PISD, ACADS, BTN3A2, EIF4BP7, MYLKP1, ZBTB16, POM121L3P, FBLN1, DENND2D, CRABP1,
SIRPAP1, ISL2, ADM, CFAP126, CXCL14, IDH2, SAA2, PIM3, S1PR3, SAA4, PYCARD, TRAF7, CD79B, ACVRL1, NFKBIE, MAOA, FGF20, SLC39A8, PLTP, EDNRB, ZNF219, FUZ, SOD3, C3, IL4I1,
RIPOR3, CIAO3, SYPL2, CHST7, TYMP, H2BC19P, BATF2, GRTP1, SLC25A28, PLCH1, SECTM1, DAB1, DKK1, TNIP2, RGCC, ADH1B, C22orf15, CFD, PRSS59P, UBE2L6, TCIM, ALDH1A1, IRS2, RELB, HSD11B1,
CCDC69, LINC02572, RGS2, ADAM33, MREG, SIM1, IRF7, RNF114, TMEM51, ART5, IRAK3, TLE5, BRINP2, PLCD3, TNFRSF10C, GRAMD1A, CITED4, CHRDL1, STARD3, AC114755.3, SHC3, PTK2B, FCMR, ZDHHC12, GSDMD,
ADH1A, TBX4, DHRS4, EPHB6, CXCL1, FLOT2, BHLHE22, HLA-F, MMD, ZNF519P3, PDZK1IP1, TWIST2, RP11-78F17.3, UQCRFS1P1, SORBS1, RP11-15E1.6, OSR2, EGLN2, CPT1C, SOCS1, F10, FOXF1, RPL36A-HNRNPH2, CMBL, SNCAIP,
PLEKHA6, APCDD1, THAP11, KRT8P48, JADE2, FTH1P22, STAT5B, TCEAL1, NINJ1, GCH1, DENND2A, PIDD1, HHEX, PLSCR1, NAMPTP1, ZNF385A, RTP4, NIPAL4, NOP53, ALPG, METTL25B, GUCY2D, SEMA4D, REXO1L2P, TAP1,
JOSD2, RP11-1035H13.3, MSMP, RASL11B, CNP, TRABD, POM121L1P, OLFM4, DPT, GPX1, HDAC1, OR7E4P, PDK4, SIPA1, CBX8, MASP1, GRIA1, HLA-C, APOBEC3F, RPS9, ST6GALNAC6, TBX5, RTN2, C16orf86, GPRC5B,
CYP7B1, RPL13P2, ATXN7L2, PHYHD1, ATG4B, HOXC13, TMEM35B, IGFLR1, METTL27, NFKB2, POU2AF3, SHISA5, RAB3D, CDC42EP4, SALL1, CTU1, ECH1, TRIM69, TMT1A, ABTB1, MDK, RP11-589F5.4, SLC10A6, FOXF2, ITPKC,
TTTY25P, IL22RA1, PRIMA1, GPX3, ADCY3, MX2, YPEL3, APBA3, CST3, ADCK5, FAM167B, POM121L7P, TNIP1, POU2F2, COQ8A, APOD, PEX14, B4GALT5, FBLN2, OR7D4, ACBD4, WEE1, ETHE1, CH25H, CMPK2,
RASL11A, ANO4, UBALD1, OAS1, FOXO4, IFITM2, HOXD11, FZD2, CHST2, ASTN1, CNPY3, EIF4BP2, FLOT1, PPARG, MEIS1, TRIP10, APBB1, GALNT15, ARAP3, MAP2K7, ZFYVE19, COL7A1, RPL13, SNX19P2
